alcohol-forming very long-chain fatty acyl-CoA reductase (NADP+) activity
Xenopus laevis, Gene Ontology annotations

Catalysis of the reaction: a very long-chain fatty acyl-CoA + 2 NADPH + 2 H+ = a very long-chain primary fatty alcohol + 2 NADP+ + CoA.

Identifier: GO:0080019
Synonyms: fatty acyl CoA reductase (alcohol-forming) activity; fatty acyl-CoA reductase (alcohol-forming) activity
Parent terms: is a oxidoreductase activity, acting on the aldehyde or oxo group of donors, NAD or NADP as acceptor
Aspect: molecular function
Evidence codes: IEA electronic annotation

Genes annotated directly (2):
- far1.L (fatty acyl-CoA reductase 1 L homeolog): enables, IEA
- far1.S (fatty acyl-CoA reductase 1 S homeolog): enables, IEA
